Gene set: HCC366
Species: Homo sapiens
Database: Enrichr library DepMap WG CRISPR Screens Broad CellLines 2019
Set type: genes whose CRISPR knockout reduces the fitness of a cancer cell line
Resource: https://depmap.org/

Genes (450):
FAM219A, SAP130, SUPT20H, OR8A1, SLC3A2, IMPDH1, ACSL3, COQ5, OGDH, NUP50, ZC3H7A, TNS3, ARMC6, CAPN9, ATP5PF, ATXN7L3, ZBTB12, GNG13, COMMD5, BIRC2, DAXX, SCYL1, NDUFAF1, COPS9, LARP1,
CREBBP, DNAJC13, CDC25C, MED24, GPR45, SMARCA2, ZNF85, AP1G2, HNRNPD, H2BC21, CNOT7, H3C8, MT2A, CEBPB, IPPK, HAUS2, TAF5L, TTLL11, PA2G4, ADSS2, EIF3J, MED31, LIN54, GGA1, BRD2,
METTL23, TRAF4, OR4A47, MRPS30, COMMD8, FGFR1OP2, ESCO2, DERL2, ZFP36L1, MCM10, HAX1, NDUFS3, CHIC2, RRAGA, SCRT1, CIT, TSPAN31, CDK8, TMEM242, NAA30, BTG1, CCNF, FOXM1, CDC25B, UBE4B,
RREB1, PEF1, MED15, ARPC2, CRTC2, MTA2, VAV2, PIGS, ERCC4, RAB10, CXCL5, DPM3, SPTSSA, CAPRIN1, SLC4A7, PRAMEF17, PACS1, ZC3H13, BRAT1, RFWD3, ITGB1, MTERF4, RIF1, ADAM11, MBTD1,
FOSL1, TRIM49C, ELMOD3, YAP1, PPP2R2A, ZNF638, LRWD1, RB1CC1, ASPM, GIGYF2, IPO5, NPIPA5, CD164, LIG3, ALG5, SMARCA5, VPS52, ILK, KHDC4, PIGT, SDHAF1, LEMD2, CCNT1, TM2D2, HNRNPUL2,
PRP4K, SPNS1, ATG9A, BPTF, ACBD3, COX11, LUC7L2, COMMD3, S100A11, BORCS8, TMEM167A, TRAF2, IRS2, EPC2, TRIM54, KIF22, ABHD17A, PFDN4, MED25, CCNC, SGPP1, MUS81, CARM1, MTF1, HMGN1,
PREP, ST13, PUM1, PARD6B, TIPRL, RNH1, SETDB2, IST1, ACOT12, ZFR, HNRNPA0, RFK, ODR4, TNFAIP3, FADD, NME2, H4C15, ZNF335, IER3IP1, EIF4EBP1, ZNF862, NUDT17, CDH15, TADA2B, TAF3,
HOXB1, DPY30, POLR1G, PDHA2, DYNLT1, MYD88, SENP7, USP18, UQCR10, YPEL3, EIF4E2, CDK10, C11orf68, USP14, ZNF133, B4GALT3, RELA, CS, STUB1, KRAS, COX6A2, OSBP, CSDE1, COX6A1, UAP1,
ISG15, PTPN1, NFATC2IP, ATP5PO, TBP, UBE2G1, YPEL1, USE1, DSCC1, ARHGEF7, KMT2B, SPRING1, CCDC88B, H3-3B, FIBP, MED23, LYRM2, UPF3A, SETX, PPP2R5C, GGNBP2, RBX1, UQCC2, ZNF511, STT3B,
YTHDF2, CKAP2, NPIPB6, MORC2, DLST, SERINC4, MRPL46, PTPRU, VPS4A, LIN52, ZC3HC1, PSME2, ZNHIT1, SUCO, ARID2, CLDN7, ELOVL1, E2F1, RBM26, FASTKD4, TEAD1, KIDINS220, PAXIP1, UBE2G2, PXN,
SLC7A6, ELMO2, KIF2C, LIN37, UBALD1, LRRC3C, MTRNR2L1, NCOA5, CALCOCO1, POLE4, PCED1B, AMBRA1, COG7, CEP55, ARF1, SMARCD1, SPAG5, H2AC18, CIAO2A, TM9SF2, COG6, ACTR3, MRPL24, COMMD2, GPR179,
TNIP1, CTDNEP1, CSNK2A1, MSL1, CERT1, H3C11, PROZ, AUP1, ZBTB7A, SGO2, WASHC3, SOCS3, NTF3, PDCL3, NFE2, CRTC3, ASF1B, SREK1, ZNF506, RPL13A, SHARPIN, CLCC1, RETSAT, EAF1, NKX2-5,
ABT1, DROSHA, TMEM127, KRT17, MCRIP2, EED, THEM5, DNAJA1, SPACA7, GJD3, CERS2, ADCY3, LCN10, PSMD9, COX18, UBFD1, MTHFD2L, RBM15, SP1, TAF6L, RNF31, TM2D3, NGFR, VPS54, CIZ1,
GATA3, TXNDC9, IDH3A, PRR22, PBRM1, CAND1, SRXN1, ATG101, UTP6, MLX, RSU1, SAMD4B, ATP6V0D1, ENY2, MARK2, HSPA13, ADNP, SYT12, RBM4, DCP2, SP3, ANKRD17, GATAD2A, JOSD1, SYVN1,
RBM33, TM7SF2, NFYA, ATG16L2, GABRR2, PCNX3, ATIC, CDK12, DPH7, APC, WASHC5, ARHGEF11, H3C2, OR51I2, TGIF1, EEF1AKMT3, CRAMP1, CACNA1G, FLCN, PAICS, PPP1R3E, NDUFAF5, KLHL7, NANOG, RPS10,
UBE2S, EDF1, PHF10, NDUFC2, DNMT1, NPM3, NAGLU, RAB18, LCMT1, PRAC1, CDC50A, CMIP, PAGR1, CYB5R4, ZSWIM7, ZNF24, SSH2, BSCL2, SPTLC2, UCHL5, HMBS, GON4L, TPM2, DDX39B, TP53BP1,
UCN, MEN1, TADA1, ADAR, GFPT1, CBLN1, H3C7, PDS5A, OVCA2, ESRRA, C19orf25, ATP2C1, PHOSPHO1, HOXA9, DPM1, SLX9, DDA1, XPO6, HSPB9, UBIAD1, DDX17, TBC1D20, ZNRF2, LAMTOR1, GOLGA6L6,
DGKE, HNRNPA1L2, PDCD6IP, CNOT6L, UMPS, XPOT, KMT5A, H3C1, CHTF18, POLE3, DEFB115, DPF2, TLK2, LARP4, NABP2, MAP3K7, KAT2A, MED16, H4C12, ARMC5, PI4KB, HIGD2A, SIPA1, CDC42BPG, CRLF3
